# chlamydospore formation

Organism: Candida tropicalis MYA-3404
Source: Gene Ontology annotations
Aspect: biological process
Evidence codes: IEA electronic annotation

The process whose specific outcome is the progression of the chlamydospore over time, from its formation to the mature structure. A chlamydospores is a mitotic (asexual) one-celled spore, produced primarily for survival, not dispersal, originating endogenously and singly within part of a pre-existing cell and possessing an inner secondary and often thickened cell wall. An example of this is found in Candida albicans.

Genes annotated directly: acts upstream of or within, IEA (23):
- BMH1 (14-3-3 family protein)
- CDA2 (chitin deacetylase)
- CDC10 (septin)
- CDC11 (septin)
- CHS3 (chitin synthase)
- CLA4 (serine/threonine protein kinase)
- CST20 (mitogen-activated protein kinase kinase kinase kinase)
- CTRG_02383 (uncharacterized protein)
- CTRG_03088 (uncharacterized protein)
- CTRG_03510 (undecaprenyl diphosphate synthase family protein)
- DIT2 (putative cytochrome)
- GOA1 (Goa1p)
- HOG1 (mitogen-activated protein kinase)
- ISW2 (DNA translocase)
- MDS3 (Mds3p)
- NRG1 (Nrg1p)
- OLE1 (stearoyl-CoA 9-desaturase)
- PEP7 (Pep7p)
- RIM101 (alkaline-responsive transcriptional regulator)
- RIM13 (Rim13p)
- SCH9 (serine/threonine protein kinase)
- SUV3 (ATP-dependent RNA helicase)
- VPS11 (tethering complex subunit)

Identifier: GO:0001410
Synonyms: chlamydospore development
Parent terms: is a asexual sporulation resulting in formation of a cellular spore; is a cell development
